insulin secretion (GO:0030073)
Homo sapiens, miEAA, GO Annotations indirect mature

microRNAs (158):
hsa-miR-1-3p, hsa-miR-106a-3p, hsa-miR-1199-5p, hsa-miR-1225-3p, hsa-miR-1233-3p, hsa-miR-1250-3p, hsa-miR-1268a, hsa-miR-1270, hsa-miR-1277-5p, hsa-miR-1284, hsa-miR-1294, hsa-miR-1305, hsa-miR-1323, hsa-miR-133a-5p, hsa-miR-135b-3p, hsa-miR-138-5p, hsa-miR-1468-3p, hsa-miR-148b-3p, hsa-miR-149-3p, hsa-miR-16-5p, hsa-miR-185-5p, hsa-miR-18a-3p, hsa-miR-190a-3p, hsa-miR-196a-5p, hsa-miR-1976,
hsa-miR-203a-3p, hsa-miR-204-5p, hsa-miR-20a-3p, hsa-miR-211-5p, hsa-miR-2116-3p, hsa-miR-219a-5p, hsa-miR-221-3p, hsa-miR-221-5p, hsa-miR-222-3p, hsa-miR-2681-5p, hsa-miR-26b-5p, hsa-miR-27b-3p, hsa-miR-299-5p, hsa-miR-29b-1-5p, hsa-miR-3065-3p, hsa-miR-3074-5p, hsa-miR-30a-5p, hsa-miR-3156-3p, hsa-miR-3182, hsa-miR-3185, hsa-miR-32-3p, hsa-miR-3201, hsa-miR-3202, hsa-miR-331-3p, hsa-miR-335-3p,
hsa-miR-335-5p, hsa-miR-345-5p, hsa-miR-3662, hsa-miR-3674, hsa-miR-3692-5p, hsa-miR-373-3p, hsa-miR-376a-3p, hsa-miR-376a-5p, hsa-miR-376b-3p, hsa-miR-3929, hsa-miR-4263, hsa-miR-4271, hsa-miR-4301, hsa-miR-4303, hsa-miR-4306, hsa-miR-4316, hsa-miR-4421, hsa-miR-4438, hsa-miR-4478, hsa-miR-4501, hsa-miR-450b-5p, hsa-miR-452-3p, hsa-miR-4522, hsa-miR-4531, hsa-miR-4644,
hsa-miR-4659a-3p, hsa-miR-4659b-3p, hsa-miR-4671-5p, hsa-miR-4677-3p, hsa-miR-4695-3p, hsa-miR-4699-5p, hsa-miR-4704-5p, hsa-miR-4716-3p, hsa-miR-4723-5p, hsa-miR-4725-3p, hsa-miR-4728-5p, hsa-miR-4747-5p, hsa-miR-4753-3p, hsa-miR-4755-5p, hsa-miR-4778-3p, hsa-miR-4787-5p, hsa-miR-4803, hsa-miR-483-3p, hsa-miR-5003-3p, hsa-miR-5006-3p, hsa-miR-5011-5p, hsa-miR-5088-3p, hsa-miR-5089-5p, hsa-miR-5192, hsa-miR-5196-5p,
hsa-miR-532-3p, hsa-miR-544a, hsa-miR-548aj-5p, hsa-miR-548aw, hsa-miR-548f-5p, hsa-miR-548g-3p, hsa-miR-548g-5p, hsa-miR-548o-3p, hsa-miR-548x-5p, hsa-miR-555, hsa-miR-5571-5p, hsa-miR-5680, hsa-miR-5698, hsa-miR-5699-3p, hsa-miR-576-5p, hsa-miR-607, hsa-miR-6071, hsa-miR-6074, hsa-miR-6083, hsa-miR-6131, hsa-miR-620, hsa-miR-623, hsa-miR-625-5p, hsa-miR-627-3p, hsa-miR-6504-3p,
hsa-miR-6738-3p, hsa-miR-6740-3p, hsa-miR-6748-3p, hsa-miR-6749-3p, hsa-miR-6751-3p, hsa-miR-6768-5p, hsa-miR-6780b-5p, hsa-miR-6785-5p, hsa-miR-6794-5p, hsa-miR-6806-5p, hsa-miR-6807-5p, hsa-miR-6809-3p, hsa-miR-6825-5p, hsa-miR-6828-3p, hsa-miR-6835-3p, hsa-miR-6868-5p, hsa-miR-6870-5p, hsa-miR-6883-5p, hsa-miR-6890-3p, hsa-miR-7111-5p, hsa-miR-7151-3p, hsa-miR-7151-5p, hsa-miR-7152-5p, hsa-miR-7515, hsa-miR-7849-3p,
hsa-miR-8066, hsa-miR-8073, hsa-miR-885-3p, hsa-miR-885-5p, hsa-miR-889-5p, hsa-miR-92a-3p, hsa-miR-92b-3p, hsa-miR-93-3p
